Organism: Homo sapiens
Source: Enrichr library DGIdb Drug Targets 2024
Set type: protein targets of a drug or compound
Resource: https://dgidb.org/

Genes (9):
- PTEN (phosphatase and tensin homolog)
- ERBB2 (erb-b2 receptor tyrosine kinase 2)
- ESR1 (estrogen receptor 1)
- AKT2 (AKT serine/threonine kinase 2)
- AKT1 (AKT serine/threonine kinase 1)
- ESR2 (estrogen receptor 2)
- PIK3CA (phosphatidylinositol-4,5-bisphosphate 3-kinase catalytic subunit alpha)
- AKT3 (AKT serine/threonine kinase 3)
- MTOR (mechanistic target of rapamycin kinase)

Set: CAPIVASERTIB
